# neural crest cell migration involved in heart formation

Organism: Danio rerio
Source: Gene Ontology annotations
Aspect: biological process
Evidence codes: IMP mutant phenotype

The characteristic movement of a cell from the dorsal ridge of the neural tube towards the heart and that contributes to heart formation.

Genes annotated directly (1):
- glrx2 (glutaredoxin 2): acts upstream of or within, IMP PMID:24944912

Identifier: GO:0003147
Parent terms: is a neural crest cell migration; is a cell migration involved in heart formation; part of cardiac neural crest cell development involved in heart development
